GO term: thyrotropin-releasing hormone receptor activity
Species: Danio rerio
Database: Gene Ontology annotations
Description: Combining with thyrotropin-releasing hormone to initiate a change in cell activity.
Identifier: GO:0004997
Parent terms: is a G protein-coupled receptor activity
Aspect: molecular function
Evidence codes: IBA biological aspect of ancestor; IEA electronic annotation

Genes annotated directly (3):
- trhr2 (thyrotropin releasing hormone receptor 2): enables, IEA; IBA
- trhra (thyrotropin-releasing hormone receptor a): enables, IEA
- trhrb (thyrotropin-releasing hormone receptor b): enables, IEA; IBA
